# Sanfilippo syndrome type A

Organism: Homo sapiens
Source: Orphanet rare diseases and associated genes

Associated genes (1):
- SGSH (N-sulfoglucosamine sulfohydrolase): disease-causing germline mutation(s) (loss of function), PMID:15146460

Identifier: ORPHA:79269
Parent terms: is a Mucopolysaccharidosis type 3
